Organism: Saccharomyces cerevisiae S288C
Source: Saccharomyces Genome Database phenotype annotations

Genes whose perturbation gives this phenotype (2):
- TRK1 (Trk1p): null, classical genetics, SDAP agar (pH 4.1) supplemented with KCl (100 mM) PMID:12535075
- TRK2 (Trk2p): null, classical genetics, SDAP agar (pH 4.1) supplemented with KCl (100 mM) PMID:12535075

Phenotype: vegetative growth: absent (caesium chloride)
Parent terms: is a vegetative growth: absent
